Compound: REPAGLINIDE
Species: Homo sapiens
Database: Probes & Drugs

Targets (23):
- ABCB11 (ATP binding cassette subfamily B member 11): biochemical pActivity 5.03; cellular pActivity 4.66
- ABCC2 (ATP binding cassette subfamily C member 2): cellular pActivity 4.14
- ABCC3 (ATP binding cassette subfamily C member 3): cellular pActivity 4.78
- ABCC4 (ATP binding cassette subfamily C member 4 (PEL blood group)): cellular pActivity 4.27
- ABCC8 (ATP binding cassette subfamily C member 8): inhibitor; biochemical pActivity 6.97; cellular pActivity 7.14
- ABCC9 (ATP binding cassette subfamily C member 9): blocker
- ADORA3 (adenosine A3 receptor): biochemical pActivity 4.66
- ADRA1A (adrenoceptor alpha 1A): cellular pActivity 4.57
- CYP3A4 (cytochrome P450 family 3 subfamily A member 4): biochemical pActivity 4.9
- FBXO3 (F-box protein 3): biochemical pActivity 4.75
- HRH1 (histamine receptor H1): antagonist
- HTR2A (5-hydroxytryptamine receptor 2A): cellular pActivity 5.03
- KCNJ11 (potassium inwardly rectifying channel subfamily J member 11): blocker; drug target
- LMNA (lamin A/C): biochemical pActivity 6.4
- MAPK1 (mitogen-activated protein kinase 1): biochemical pActivity 5.2
- NR1H4 (nuclear receptor subfamily 1 group H member 4): biochemical pActivity 4.88
- NR1I2 (nuclear receptor subfamily 1 group I member 2): biochemical pActivity 4.6
- NR1I3 (nuclear receptor subfamily 1 group I member 3): biochemical pActivity 5.3
- PDE4D (phosphodiesterase 4D): biochemical pActivity 5.02
- PPARG (peroxisome proliferator activated receptor gamma): agonist
- PTGS2 (prostaglandin-endoperoxide synthase 2): biochemical pActivity 4.72
- RORC (RAR related orphan receptor C): biochemical pActivity 4.45
- SLC22A1 (solute carrier family 22 member 1): cellular pActivity 5.04
